# hereditary spastic paraplegia 93

Organism: Rattus norvegicus
Source: Rat Genome Database disease ontology annotations
Evidence codes: ISO sequence orthology

A hereditary spastic paraplegia that has material basis in homozygous or compound heterozygous mutation in the NFU1 gene on chromosome 2p13.

Genes annotated directly (1):
- Nfu1 (NFU1 iron-sulfur cluster scaffold): ISO from OMIM; ISO from ClinVar PMID:25477904

Identifier: DOID:0070645
Synonyms: autosomal recessive spastic paraplegia 93; SPG93
Parent terms: is a autosomal recessive disease; is a hereditary spastic paraplegia
